Phenotype: increased thyroid-stimulating hormone level
Species: Mus musculus
Database: Mouse Genome Informatics, Mammalian Phenotype annotations of single-gene genotypes
Description: greater amount of the hormone that stimulates the growth and function of the thyroid gland
Identifier: MP:0005135
Synonyms: increased thyropic hormone level; increased thyrotrophin level; increased thyrotropin level; increased TSH level
Parent terms: is a abnormal thyroid-stimulating hormone level; is a increased pituitary hormone level
Child terms with annotated genes: increased circulating thyroid-stimulating hormone level (17)

Genes whose perturbation gives this phenotype (7):
- Thra (thyroid hormone receptor alpha): Thra<tm1Syc>/Thra<+> PMID:24914936
- Runx2 (runt related transcription factor 2): Runx2<tm1Kish>/Runx2<+> PMID:20375239
- Pax8 (paired box 8): Pax8<tm1Pgr>/Pax8<tm1Pgr> PMID:17932107
- Tshr (thyroid stimulating hormone receptor): Tshr<hyt>/Tshr<hyt> PMID:17932107
- Trh (thyrotropin releasing hormone): Trh<tm1Mmt>/Trh<tm1Mmt> PMID:9380725
- Thrb (thyroid hormone receptor beta): Thrb<tm1Df>/Thrb<tm1Df> PMID:8670802; Thrb<tm1Df>/Thrb<tm1Df> PMID:11496110
- Slc16a2 (solute carrier family 16 (monocarboxylic acid transporters), member 2): Slc16a2<tm1.1Sref>/Y PMID:16709608

Further genes annotated to more specific terms (13):
4931414P19Rik Dio2 Dio3 Duox2 Foxe1 Hoxa5 Ncoa1 Nkx2-1 Slc26a7 Slc30a10 Slc5a5 Tg Tpo
